abnormal learning/memory/conditioning
Rattus norvegicus, Rat Genome Database, Mammalian Phenotype annotations

altered ability to receive, store, process or recall informational stimuli

Identifier: MP:0002063
Synonyms: abnormal learning/ memory; neurological/behavioral: learning/memory anomalies; neurological/behavioral: learning/memory impairment; neurological/behavioural: learning/memory anomalies; neurological/behavioural: learning/memory impairment
Parent terms: is a abnormal cognition
Child terms with annotated genes: abnormal response to new environment (6); abnormal object recognition memory (1); abnormal spatial learning (8); abnormal temporal memory (1); abnormal associative learning (15); abnormal discrimination learning (1); abnormal motor learning (2); abnormal spatial reference memory (1); abnormal spatial working memory (3); abnormal nonassociative learning (4); impaired learning (11); enhanced conditioning behavior (4); impaired conditioning behavior (4)

Genes whose perturbation gives this phenotype (4):
- Adcy3 (adenylate cyclase 3): PMID:39632398
- Comt (catechol-O-methyltransferase): PMID:12535946
- Lamp2 (lysosome associated membrane protein 2): PMID:29720683
- Rin1 (Ras and Rab interactor 1): PMID:32174475

Further genes annotated to more specific terms (29):
Rnaset2 Dmd Chrna7 Cntnap2 Shank2 Slc6a4 Gria2 Prkcz Bdnf Drd2 Cplx1 Twf1 Fmr1 Gnal Nrg1 Ahr Galt Nr3c1 Pnoc Nrxn1 Oprl1 Kit Dpp4 Ngly1 Kdr
Cacna1c Gad1 Ube3a Bscl2
